Organism: Homo sapiens
Source: Enrichr library Elsevier Pathway Collection
Set type: genes taking part in a curated pathway
Resource: http://www.transgene.ru/disease-pathways/

Genes (18):
- ACTA2 (actin alpha 2, smooth muscle)
- CALD1 (caldesmon 1)
- GNAQ (G protein subunit alpha q)
- GNAS (GNAS complex locus)
- ITPR1 (inositol 1,4,5-trisphosphate receptor type 1)
- MAP2K1 (mitogen-activated protein kinase kinase 1)
- MAP2K2 (mitogen-activated protein kinase kinase 2)
- MAPK1 (mitogen-activated protein kinase 1)
- MAPK3 (mitogen-activated protein kinase 3)
- MYL9 (myosin light chain 9)
- MYLK (myosin light chain kinase)
- NOS3 (nitric oxide synthase 3)
- PPP1R14A (protein phosphatase 1 regulatory inhibitor subunit 14A)
- PTGER1 (prostaglandin E receptor 1)
- PTGER4 (prostaglandin E receptor 4)
- RAF1 (Raf-1 proto-oncogene, serine/threonine kinase)
- RHOA (ras homolog family member A)
- ROCK1 (Rho associated coiled-coil containing protein kinase 1)

Gene list: PTGER1/4 -> Vascular Motility
